Organism: Homo sapiens
Source: Harmonizome dataset GO Biological Process Annotations 2025
Set type: biological process
Association: gene-biological process associations from curated gene annotations
Measurement: association by literature curation

Genes (9):
TAF9 ZNHIT6 NUFIP1 ZNHIT3 RUVBL2 PIH1D1 NOPCHAP1 RUVBL1 PIH1D2

Set: box C/D snoRNP assembly
The aggregation, arrangement and bonding together of proteins and a box C/D snoRNA to form a box C/D small nucleolar ribonucleoprotein (snoRNP) complex. (Gene Ontology, GO_0000492)
Link: http://amigo.geneontology.org/amigo/term/GO:0000492
